ABCA9 (Homo sapiens): relations recorded in curated interaction databases

ABCA9 interacts with A1CF (HPRD) [PMID 10781591]; ABCA10 (BioGRID/HPRD) [PMID 11003644, 33961781]; BACE1 (HPRD) [PMID 15606899]; BLK (BioGRID) [PMID 33961781]; DEDD (IntAct) [PMID 20195357]; EXOSC2 (HPRD) [PMID 11719186, 15175153]; EXOSC3 (HPRD) [PMID 11719186, 15175153]; GET4 (BioGRID) [PMID 33961781]; HNRNPF (HPRD) [PMID 9858532, 11003644]; HNRNPH1 (HPRD) [PMID 9858532, 11003644]; LMNA (BioGRID) [PMID 24623722]; MYC (IntAct) [PMID 21150319]; PARN (HPRD) [PMID 11719186, 15175153]; PMM1 (BioGRID) [PMID 33961781]; PMM2 (BioGRID) [PMID 33961781]; PTBP1 (HPRD) [PMID 11003644]; SERPINB8 (BioGRID) [PMID 33961781].